# Spleen-intermediate Monocyte

Organism: Homo sapiens
Source: Enrichr library Tabula Sapiens
Set type: marker genes of a cell type
Resource: https://tabula-sapiens-portal.ds.czbiohub.org/

Genes (100):
ACTG1, ACTR2, ALOX5AP, ANXA1, AREG, ARPC2, ARPC5, ATP5F1E, B2M, CALM1, CD24, CD55, CPNE3, CTSS, CXCL8, CYBA, CYBB, DEFA3, EEF1A1, EIF1, FCER1G, FOS, FTH1, FTL, GAPDH,
GCA, H3-3A, HMGB2, HMGN2, IFITM2, IL1R2, LCN2, LTF, LYZ, MMP8, MMP9, MNDA, MT-ATP6, MT-CO1, MT-CO2, MT-CO3, MT-CYB, MT-ND1, MT-ND2, MT-ND3, MT-ND4, MYL6, NFKBIA, OAZ1, OLFM4,
PADI4, PFN1, PGLYRP1, PTMA, RETN, RPL11, RPL12, RPL21, RPL28, RPL30, RPL32, RPL34, RPL37, RPL37A, RPL39, RPL41, RPLP1, RPLP2, RPS11, RPS14, RPS15A, RPS18, RPS19, RPS2, RPS24,
RPS27, RPS28, RPS29, RPS6, RPS8, S100A11, S100A12, S100A4, S100A6, S100A8, S100A9, S100P, SERF2, SERPINB1, SH3BGRL3, SOD2, SRGN, TMSB10, TMSB4X, TPM3, TPT1, TSPO, TYROBP, UBA52, VIM
